GO term: CAMKK-AMPK signaling cascade
Species: Gallus gallus
Database: Gene Ontology annotations
Description: The series of molecular signals in which calmodulin-dependent protein kinase activity enabled by a CAMKK directly activates an AMPK. The cascade begins with calmodulin binding calcium which in turn binds CAMKK enabling its calmodulin-dependent protein kinase activity. The cascade ends with AMP-activated protein kinase activity.
Identifier: GO:0061762
Parent terms: is a calcium-mediated signaling
Aspect: biological process
Evidence codes: IBA biological aspect of ancestor

Genes annotated directly (1):
- CAMKK1 (calcium/calmodulin dependent protein kinase kinase 1): involved in, IBA
